T cell, Cerebral cortex
Mus musculus, CellMarker 2.0

Cell Ontology: CL:0000084
Papers: Prior activation state shapes the microglia response to antihuman TREM2 in a mouse model of Alzheimer's disease. Proceedings of the National Academy of Sciences of the United States of America 2021 (PMID 33446504)
Tissue: Cerebral cortex
Condition: normal

Marker genes (2):
- Cd3g (CD3 antigen, gamma polypeptide): experiment (PMID 33446504)
- Ms4a4: experiment (PMID 33446504)
